# MicroRNA MIR130 family

Organism: Homo sapiens
Source: HGNC gene groups

In molecular biology, miR-130 microRNA precursor is a small non-coding RNA that regulates gene expression. This microRNA has been identified in mouse (MI0000156, MI0000408), and in human (MI0000448, MI0000748). miR-130 appears to be vertebrate-specific miRNA and has now been predicted or experimentally confirmed in a range of vertebrate species (MIPF0000034). Mature microRNAs are processed from the precursor stem-loop by the Dicer enzyme. In this case, the mature sequence is excised from the 3' arm of the hairpin. It has been found that miR-130 is upregulated in a type of cancer called hepatocellular carcinoma. It has been shown that miR-130a is expressed in the hematopoietic stem/progenitor cell compartment but not in mature blood cells. References: PMID:26837847.

Members (5):
MIR454 MIR301A MIR301B MIR130A MIR130B

Identifier: HGNC group 1713
Parent terms: subgroup of MicroRNAs (MIR)
